# cellular response to leptin stimulus

Organism: Macaca mulatta
Source: Gene Ontology annotations
Aspect: biological process
Evidence codes: IEA electronic annotation; ISS sequence or structural similarity

Any process that results in a change in state or activity of a cell (in terms of movement, secretion, enzyme production, gene expression, etc.) as a result of a leptin stimulus. Leptin is a hormone manufactured primarily in the adipocytes of white adipose tissue, and the level of circulating leptin is directly proportional to the total amount of fat in the body. It plays a key role in regulating energy intake and energy expenditure, including appetite and metabolism.

Genes annotated directly (1):
- LEP (leptin): involved in, IEA; ISS

Genes annotated directly: involved in, IEA (4):
NR4A3, STAT3, INHBB, PID1

Further genes annotated to more specific terms (6):
BBS2, BBS4, LEPR, MKKS, SIRT1, UGCG

Identifier: GO:0044320
Parent terms: is a cellular response to hormone stimulus; is a response to leptin
Child terms with annotated genes: leptin-mediated signaling pathway (8)
